Organism: Homo sapiens
Source: DSigDB
Evidence: Therapeutic Target Database

Inhibitor (4):
- DRD1 (dopamine receptor D1)
- DRD5 (dopamine receptor D5)
- DRD4 (dopamine receptor D4)
- DRD3 (dopamine receptor D3)

Compound: RMI 60947
